Organic anion transporter D (SLCO3A1)
Therapeutic Target Database, literature-reported target

Gene: SLCO3A1
Synonyms: Solute carrier organic anion transporter family member 3A1; Solute carrier family 21 member 11; Sodium-independent organic anion transporter D; SLC21A11; PGE1 transporter; Organic anion-transporting polypeptide D; Organic anion transporter polypeptide-related protein 3; OATPRP3; OATPD; OATP3A1; OATP-RP3; OATP-D
Function: Mediates the Na(+)-independent transport of organic anions such as estrone-3-sulfate. Mediates transport of prostaglandins (PG) E1 and E2, thyroxine (T4), deltorphin II, BQ-123 and vasopressin, but not DPDPE (a derivative of enkephalin lacking an N-terminal tyrosine residue), estrone-3-sulfate, taurocholate, digoxin nor DHEAS.

Drugs by highest clinical status
Investigative: [3H]estrone-3-sulphate (modulator)
